# response to melanocyte-stimulating hormone

Organism: Mus musculus
Source: Gene Ontology annotations
Aspect: biological process
Evidence codes: IDA direct assay; IMP mutant phenotype

Any process that results in a change in state or activity of a cell or an organism (in terms of movement, secretion, enzyme production, gene expression, etc.) as a result of a melanocyte-stimulating hormone stimulus. The binding of any one of three melanocyte-stimulating hormones causes dispersal of melanosomes in melanophores of poikilothermic vertebrates.

Genes annotated directly (3):
- Mc4r (melanocortin 4 receptor): involved in, IMP (occurs in hypothalamus; occurs in neuron) PMID:25096581
- Pomc (pro-opiomelanocortin-alpha): involved in, IDA (occurs in hypothalamus; occurs in neuron) PMID:25096581
- Slc24a4 (solute carrier family 24 (sodium/potassium/calcium exchanger), member 4): acts upstream of, IMP (occurs in hypothalamus; occurs in neuron) PMID:25096581

Identifier: GO:1990680
Synonyms: response to MSH
Parent terms: is a response to peptide hormone
